Organism: Danio rerio
Source: Alliance of Genome Resources disease annotations
Evidence codes: IEA electronic annotation

Associated genes (3):
- acp5b (acid phosphatase 5, tartrate resistant b): implicated via orthology, IEA based on ACP5 (Hsa)
- prkg2 (protein kinase cGMP-dependent 2): implicated via orthology, IEA based on PRKG2 (Hsa)
- acp5a (acid phosphatase 5, tartrate resistant a): implicated via orthology, IEA based on ACP5 (Hsa)

Further genes annotated to more specific terms (12):
- cfap410 (cilia and flagella associated protein 410)
- col2a1a (collagen, type II, alpha 1a)
- col2a1b (collagen, type II, alpha 1b)
- fn1a (fibronectin 1a)
- fn1b (fibronectin 1b)
- gpx4a (glutathione peroxidase 4a)
- gpx4b (glutathione peroxidase 4b)
- pam16 (presequence translocase associated motor 16)
- pcyt1aa (phosphate cytidylyltransferase 1A, choline a)
- pcyt1ab (phosphate cytidylyltransferase 1A, choline b)
- plcb3 (phospholipase C, beta 3 (phosphatidylinositol-specific))
- trpv4 (transient receptor potential cation channel, subfamily V, member 4)

Disease: spondylometaphyseal dysplasia
An osteochondrodysplasia characterized by platyspondyly (flattened vertebrae) and marked hip and knee metaphyseal lesions.
Identifier: DOID:0112295
Synonyms: SMD; spondylometaphyseal dysplasia (Smd); spondylometaphyseal dysplasias
Parent terms: is a osteochondrodysplasia
Child terms with annotated genes: spondylometaphyseal dysplasia Kozlowski type (1); spondylometaphyseal dysplasia Algerian type (2); spondylometaphyseal dysplasia corner fracture type (2); spondylometaphyseal dysplasia Sedaghatian type (2); axial spondylometaphyseal dysplasia (1); spondylometaphyseal dysplasia with cone-rod dystrophy (2); spondylometaphyseal dysplasia with corneal dystrophy (1); spondylometaphyseal dysplasia Megarbane-Dagher-Melike type (1)
